Transcription factor: TBX6 (T-box transcription factor 6)
Species: Homo sapiens
Database: ChEA3 tissue library, hematopoietic
Content: genes co-expressed with the factor in samples of this tissue

Co-expressed genes (300):
RP5-1115A15.2, KRTAP23-1, OR5AC1, RP11-154D9.1, RP1-172I22.1, LRRC30, OR1P1, OR4A19P, RP11-521P1.1, ACE3P, SLC20A1P2, GALNS, CTD-2151A2.2, OR5B12, OR10H4, OR5H3P, RP11-460B17.1, ANP32BP2, RP11-228G3.1, RP11-417J1.3, RP11-96J15.1, KRTAP11-1, OR2E1P, LY6D, HNRNPDLP4,
OR4A8, CTD-2183H9.7, RP11-84O12.3, RBMY2NP, RP11-19P22.2, PRSS3P5, KRTAP24-1, SDHCP1, SPINK14, RNF138P2, RP13-644M16.3, PHKG1P2, RP5-1055C14.6, RP11-509P12.1, OR51B8P, RP11-541M12.3, MYOD1, CTD-2007F2.1, CTD-2515C13.1, OR5AZ1P, RP11-221H10.1, RP11-206P5.2, H3-4, OR10Q1, AC011999.1,
TRIM60P13, KRTAP12-1, KNG1, RP3-340B19.5, RP11-573C10.1, CTD-2309H9.4, OR4K14, KCNJ18, OR51H2P, HSPA8P13, HNRNPRP2, CTD-2522B17.8, SYT14, RP3-419C19.3, CTD-2049O17.1, LRRC10, MTND1P35, PRAMEF5, POM121L3P, KRT8P6, OR4Q1P, SCN3A, CCDC141, SOAT2, STRA8,
XXBAC-B476C20.11, ABCA9, ARHGAP42P3, NR1H5P, RP11-570L14.1, RP11-440D17.5, HNRNPKP5, OR8B4, ASCL5, SPATA3, MBD3L4, LETM1P2, RP11-606M12.1, IL21, CTXN2, OR4K5, FAM8A4P, ZNF385D, FRG2JP, STOML1, RP11-96A1.4, OR51S1, ABHD11, FRG2IP, SPATA31E1,
SLC29A4P1, CACNG8, MTND4P21, MTCYBP28, RARRES2P6, PNLIPRP3, SVEP1, MRPS18BP1, ASB15, RP11-87O11.1, C4BPA, HYAL4, SEMA3E, B3GALNT2, AC009091.1, MAST1, DMRT3, AC139712.2, HMGN1P6, LIPG, PRAMEF15, AC134915.1, MTCYBP7, RP5-1099C19.2, SERTM1,
RP1-85D24.2, RP11-375A20.1, RP4-562J12.1, RP11-241F15.5, RP1-85D24.1, MBD3L3, EML1, RP11-111M22.2, FTLP1, APBA1, IDNK, OLA1P3, RP13-147D17.1, IGHV3-54, ZNF788P, RP11-335L23.2, RP1-85D24.3, RP11-813B8.1, RP11-1281K21.9, SAG, HM190170.1, AF121897.4, CICP11, FAM151A, B4GALNT2,
CCT4P1, OR7E83P, RP11-339B21.8, CYP11B1, NHSL1, ADGRG2, C2orf81, PGAM1P1, AC005281.1, VENTXP5, BICRA, ABC12-47964100C23.1, CDKL5, SYPL2, ZFAT, OR1E3, ITM2BP1, PCP4L1, IP6K3, STAP2, RP11-588H23.5, POU5F1P2, LTO1, BCAR1P2, CHDH,
KRTAP5-11, PXMP4, BCAR1P1, KRTAP20-4, CRP, PATE4, SRP54-AS1, FOXP1, ZC3H11D, ADAMTS4, ERBB4, OR6M2P, P2RX3, G6PC2, KRT8P23, RP1-90J20.10, FAM201B, BRI3, RP11-690D19.4, PRLH, AC003958.1, KRT41P, GNB1L, CH17-78J1.1, RP11-1137G4.4,
CHAF1B, CICP2, AP000593.5, TIMM9P3, RP11-63K6.5, AC004824.1, AC004824.2, CSPG4P12, EYA4, GLRA3, GGTLC1, CYP3A5, GNRHR2, AC073333.1, CTBP2P1, SLC22A13, ZNF286B, OR10AB1P, CEACAMP7, FBXO31, PHLDB1, GFAP, RP11-293F5.8, RP11-432M24.4, GAMTP2,
H2BC26, PPP1R14BP5, TRAV24, RP11-536C10.3, UNC13C, NKX2-6, RP11-286N22.8, CCDC90B, RP11-712B9.5, IZUMO2, ARHGAP28, GPR37L1, SYTL2, USP8, SIM1, ARMCX4, LIPK, PRSS38, ZNF383, KCNA7, KIR3DX1, RP11-511I11.2, INSL6, RP11-62H7.3, AC005255.5,
RP3-403A15.1, TOGARAM2, AC097374.2, AGGF1P4, MGAT4C, NFYB, SVOP, CHST12, RDH16, HAMP, CTD-2302E22.5, TMEM266, FBXO15, MOCS3, CES3, ZNF486, EFCAB3, DNAJA2, FGF13, CRNN, LRATD1, KLB, NALCN, PRR35, GML,
WFDC1, RBM41, MYO15A, RILPL1, ZNF200, RP11-572M11.2, DUX4L35, RP11-580J4.1, WDPCP, OR9Q2, MOBP, DACT3, IGHVII-30-43, CH507-254M2.4, OFD1P13Y, WHAMMP2, TEX55, PKD2L2, SEC14L3, TTLL7, SCN3B, KCNB1, ACOT11, SLC14A2, AMPH
